Organism: Homo sapiens
Source: Orphanet rare diseases and associated genes

Associated genes (1):
- ABL1 (ABL proto-oncogene 1, non-receptor tyrosine kinase): disease-causing germline mutation(s), PMID:32643838

Disease: Marfanoid habitus-facial dysmorphism-skeletal abnormality-heart defect syndrome
A rare multiple congenital anomalies/dysmorphic syndrome without intellectual disability characterized by congenital heart disease, skeletal and joint abnormalities (including pectus excavatum, scoliosis and hyper-extensibility or contractures in finger joints), variable dysmorphic facial features (notably long face with narrow maxilla and pointed chin) and failure to thrive. Addinitonal clinical features may include gastrointestinal problems, lipodystrophy‐like features, renal hypoplasia, hearing impairment, distinct ocular abnormalities, thin/velvety skin, risk for pneumothorax and genital abnormalities in male.
Identifier: ORPHA:643503
Parent terms: is a Multiple congenital anomalies/dysmorphic syndrome without intellectual disability; is a Genetic multiple congenital anomalies/dysmorphic syndrome without intellectual disability
